GO term: regulation of spindle assembly
Species: Macaca mulatta
Database: Gene Ontology annotations
Description: Any process that modulates the rate, frequency or extent of spindle assembly. Spindle assembly is the aggregation, arrangement and bonding together of a set of components to form the spindle, the array of microtubules and associated molecules that serves to move duplicated chromosomes apart.
Identifier: GO:0090169
Synonyms: regulation of spindle formation
Parent terms: is a regulation of spindle organization; is a regulation of organelle assembly
Regulates: regulates spindle assembly
Child terms with annotated genes: regulation of mitotic spindle assembly (24); positive regulation of spindle assembly (5)
Aspect: biological process
Evidence codes: IBA biological aspect of ancestor; IEA electronic annotation

Genes annotated directly (2):
- RNF4 (ring finger protein 4): involved in, IEA
- SENP6 (SUMO specific peptidase 6): involved in, IBA; IEA

Further genes annotated to more specific terms (29):
A0A1D5QK65, A0A5F8A6J7, CCSAP, CEP97, CHMP1B, CHMP2A, CHMP2B, CHMP3, CHMP4A, CHMP4B, CHMP4C, CHMP5, CHMP6, CHMP7, DRG1, DYNC1H1, EML3, GPSM2, HERC1, HNRNPU, LOC720054, MAPK15, NUMA1, PLK1, RCC1,
SPAG5, TM9SF1, TPR, VPS4B
